# OVKATE

Organism: Homo sapiens
Source: Harmonizome dataset Klijn et al., Nat. Biotechnol., 2015 Cell Line Gene Expression Profiles
Set type: cell line
Association: gene-cell line associations by differential expression of gene across cell lines
Measurement: gene expression by RNA-seq

Human ovarian carcinoma cell line from serous papillary adenocarcinoma. (BRENDA Tissue and Enzyme Source Ontology, BTO_0003503)

High expression (1080):
MIR570HG KAZN MIR570 FKTN ARK2N SPOCK2 SLC4A11 SDHAP2 CUEDC1 CCDC6 NDST1 PEA15 RAB14 IL15 EFCAB13 TMUB2 SPTBN5 OTUD7B BAIAP2 GPATCH8 PGGHG PARD3B KIAA0232 LMTK1 SLC48A1
PCTP ARHGAP29 KCNMB3 ANKS6 MSLN SCRN3 TBL1XR1 CYTH3 SH3BP2 NTN1 RAPGEF3 RGL3 HM13 SCARA3 LOC220729 SP3 SKA2 TK1 DNAJB2 IFT80 S100A1 CLU PKNOX1 CCDC146 BCAM
CRHR1 PLEKHM1P1 IFT70A AOPEP QRICH2 IDNK NAB1 SPIN1 ATXN7L3 RGS11 LPP-AS2 SHROOM3 ZNF462 TMEM245 RYR1 ZBTB6 CCDC9B HEXIM2 PRKCI PLEKHB1 SLC22A20P INIP WNK2 SDHAP1 FSCN2
PHC3 GRN BBS1 ASCC1 SSPN TRIM47 PDXDC2P ACSF2 ARHGAP27P1 IFT70B VEZF1 NPR1 TMEM128 SPTLC1 NUAK2 TSC2 CHAD GNAQ MUC20 JRKL MTX2 SLCO3A1 PTGS1 RABGAP1 TMEM169
ITGB8 TENT5B PAX8 VSIR RBM17 SEPTIN8 BEND7 CDK5RAP3 MFGE8 GORASP2 HDAC7 PBLD WDR37 ASB16-AS1 SLC71A2 NBEAL1 TMCC3 FBXW2 PDCL ZNF189 ICA1L BHLHE41 GPX3 JDP2 RUFY2
GK5 PJVK LOC100287290 RASAL1 ZNF718 RBBP8 RND3 TMC6 DLG1 CD47 SPACA6 ZMYND11 PTPDC1 DVL3 ARID4B MIR4435-2HG EPB41L4A CDC42EP4 ANXA11 HEXIM1 FER1L5 DDX5 PRICKLE1 GNG10 SYNPO
DNAJB13 ZNF732 TMEM139 TMOD1 AIF1L BKGD CBS UGCG TANC2 WDR31 MRFAP1L1 TMEM175 PEAK1 ANKRD33B TNFAIP2 C1orf116 HAPLN3 CYBRD1 UBR3 CLTC NOXA1 DNAJC25-GNG10 VEPH1 CEP295 ERFE
CRIP1 PPL FAT2 ADD1 FHDC1 ARL16 MIR3064 PHOX2A CPLANE1 ZNF721 STON2 MAML2 NIPSNAP3A OSBPL11 TMEM120B GLIS2 ZNF141 EXOC7 SAMD8 CXorf38 CCDC43 MESP1 AJUBA METRNL HAUS3
SENP5 INO80D CASKIN2 KANSL1 OPTN DHCR24 ZBTB26 C1QTNF12 PPP2CB TASOR2 NDUFB3 RAI14 LOC100130705 UNC13D TSPAN12 EPOR CDR2L RAB6B ATAD3C CIRSR DBF4B CTSV DAB2IP ARHGEF17 GCA
MTNAP1 DNAH17 PLEKHG4B TBC1D19 PLEKHM1 SPON1 NMT1 INPPL1 LINC01547 CARNS1 ADGRG1 USP25 ACE ASB16 PPP3CA-DT PPFIBP1 ANKRD36BP1 ST6GALNAC2 IQGAP3 SEC24C EHF ALAD CAPS SLC44A2 ZWINT
RIOK3 PRPF18 CENATAC PRDX5 GALNT12 NRIP1 ATP6V1G1 PSAP CCDC148 ATP5ME MUC4 PKP4 IKZF2 TMEM129 GFOD1 MINDY2 AP2M1 SPATS2L AGPS RECQL5 ACBD7 ARF2P SLC4A3 TGM1 IQCN
KCP FAM149B1 DNM3 ADHFE1 AHDC1 MIR5047 ENDOV LOC283335 AGAP1 CMYA5 CSNK1D TMC4 PLIN4 C2orf92 CTBP1 PRRG2 LZTS3 MARCHF7 AVIL MED13 TLR1 EOLA1-DT KIF28P DHX40 NOL4L
BPTF ATP5MC3 CELSR2 CUTALP SLC31A2 PHACTR4 NACAD DYRK2 NCKAP1 SMC4 PRKRA CBX1 MMADHC UBE2H ARHGEF19 TSTD2 RHOF PITRM1 WDR45B STX17 LARP4B ZACN LINC02210 EFEMP2 EPS8L1
LINC00342 PIGG SS18 NRG4 SPAG16 KATNAL2 MFSD6 CCDC159 SECTM1 ACBD4 S100A2 NDUFA8 BAIAP2-DT KCTD2 SENP2 KDM2A ARL6IP6 SYCP2 AHSA2P CCDC82 MRPL33 RC3H2 ANKRD40 ARHGEF37 SCD5
SCRN2 ARL4C SAP30BP RNF20 CGN PDIA3P1 PPP2R3A REC8 MTMR12 TBC1D2 ARID5B ALDH3B1 KIF18B CREG1 PITRM1-AS1 SMPDL3B H3-3B CAPN1 CARD9 ZNF503 SLC25A23 CDK3 AHNAK PDCD10 ITGA3
CEP95 TMEM25 KIN PPIG SLC2A9 SEC61A2 TANC1 ABLIM2 TUFT1 NPLOC4 SLC38A1 DNAAF19 SFT2D2 BCL2L2 ABCF3 DNAJB12 MFN1 AK1 PKD1L2 FAM131A PORCN RAD23B NSG1 PCGF3 FBH1
CALM2 IDUA GGA3 F11R SLC9A8 DNAJC19 PIGZ NUP85 HACL2 RBKS GOSR2 LOC100129534 PRPSAP1 MIR4315-2 HECTD1 MXD4 ACSBG2 CDC42BPG EIF1AD DLG1-AS1 CEACAM19 SLC25A12 FAM193A EME1 NRBP2
TET2 CHAF1B COPS7B RPP38 TOM1L1 TRIM59 KCNH3 CTBP1-AS TMEM79 OSBPL7 TDRD7 ANPEP PDLIM2 RBMS1 STX18 COX20 CNKSR1 GPR75 ODAD1 SYTL2 PIK3CA DTX4 PTK6 SLC71A1 SCCPDH
PNPO RARRES1 BICDL3P ABCB6 ABITRAM PPP1R13B ZNF75A HSPB1 ZNF132 BCL6 CLDN1 JMJD1C CDK5RAP2 REEP3 PGAM2 NIPAL3 HSBP1L1 PLCB1 NHSL3 UBQLN1 SORL1 CAPN5 LBH MEIS1 MXRA7
LUC7L3 MAP3K13 NYNRIN PER3 LGALS3BP MYRF SSB ABCD4 APPBP2 MYL5 TLE5 PDE6B ECPAS UPF2 AGRN TANK TRIM32 RNF213 MCCC1 PAWR IFI27L1 HNRNPU SKIL ARAP2 HMG20A
ZNF425 SSC5D FGF18 FAM120A2P ANAPC16 ZSCAN31 PGM1 SERINC4 LAMTOR3 HR DDX42 MYNN CRIP2 STK36 RETREG2 ZNF862 THEMIS2 LOC284837 AMOT TNNT1 OBSCN ZMIZ1 MICU1 INTS3 SMC5-DT
C20orf204 STX16-NPEPL1 ATP5PD WDR53 PELI1 CAMK2G IL18BP MINDY1 SMG8 UBE2E3 SEC62 NHLRC3 LINC00674 NECTIN3 MORN1 CDIPT KCNQ1OT1 SUPT4H1 PCDHB13 GOLM2 WBP2 MRFAP1 S100A13 PDK2 KRT80
YJEFN3 ARRDC4 MIR3916 SRGAP3 TMEM198B RARG DYDC2 PPP2R5B SLC25A39 TLE2 ANK3 DGKH UBE2Z MBNL2 AQP6 TUT7 ACP4 SLC16A5 ALPK3 PGS1 GFM1 ATP5F1C UPK3BL1 DIAPH3 DCUN1D1
NDRG4 SLC25A34 GFER LOC100294362 PIP5K1A RBMS2 TIMP2 HELZ BLTP1 RUSC1 NOTCH3 FGFRL1 TMPRSS6 PRKAR1A PPP1R12B AUTS2 RAB6A GRID2IP PLEKHA4 SARAF INF2 TBCE ATP5IF1 MCU MEST
TRPV4 RSRC1 ZDHHC11 KCTD9 PTGR1 ZSCAN30 UNC5B SLC35B1 AMOTL2 DCAKD SUMO3 BMPR2 CDKN2D RALGPS1 FAM111A SEPTIN11 C3 SORBS3 CIAO3 HDGF TMC3 TMEM267 FBXL16 NIPSNAP3B SLC23A3
CTTNBP2NL RAB11FIP2 LPP PHLDB1 MORN3 TMEM51-AS1 PECR ANKRD6 KLHL29 DSG2 SESTD1 ZMAT2 GPR108 METTL5 DCAF7 LRIF1 TCEA3 KLF6 CCDC183-AS1 LRRC46 TNFSF10 FRAS1 IMPACT ANXA7 NSUN6
MAGEF1 HEXD TRPS1 GIPC1 ASH1L DAPK1 SLC26A5 AMZ1 SPAG1 RFNG TCEA2 PPP3CA ITGB2 TRAPPC6B CCND1 HNRNPH3 CRIPAK BEND3P3 DZANK1 LRRC37A3 NMU TRAPPC8 UTP14C ZNF519 PSMG3-AS1
TXNIP NPR3 ABLIM1 MEGF6 PCDHB10 UBXN7 DUSP3 IFI27 PDE7A NGEF RUBCN ZBTB5 ALS2CL MAP3K2 LGALSL TLR6 RNF19A LRRC37A4P CLK1 SREK1 RAB17 TEPSIN RAB42 DOCK4 STX16
VPS45 ANAPC11 LAMA5 TADA2B FAM177A1 SLC75A1 CP AFAP1 RBM18 SLC15A2 DYNC1I2 PRR11 DHDH NOXO1 COL12A1 RNPC3 TIAM2 SLC25A16 ENGASE ARID1A TTN TNS3 TLK1 MTR IFT57
RNF169 AMY2B ZSWIM8 ZNF248 RBM38 OXR1 TINAGL1 RAB25 AFDN GDPD3 RBM4 PLEKHA3 SLC44A1 LEPROT PCNX2 MRPS23 ANKRD65 PNPLA7 MEIOC SPTAN1 TAPT1 FRMD5 RIC8B MRPS7 DGKA
ABCA2 ZNF512B TEN1-CDK3 CA13 CRIM1 SLC35A3 SF3B1 MICALL2 MRE11 NFKBID SAR1A PPP1R21 RGS12 PPM1H LOC100653137 ABI3BP PRDM15 MTX3 GNAS TTN-AS1 RGS3 DCLRE1C TMEM205 PCBD2 VMA22
SIKE1 BMP2K CDH23 HDHD3 LTBP3 MARCHF3 PARP6 ORMDL1 APBA1 STIM2 VPS8 USP48 DAGLA AFMID LOC100291105 MAP3K14-AS1 MALAT1 ZNF876P NEDD8-MDP1 ACOX1 ZNF672 H2BC21 S100A10 BMS1P4 RNF121
DYNLL2 TMEM59 CDK20 DHRS1 HYCC2 DNAJB11 SNRPGP15 RNF157-AS1 IL4I1 CFLAR AP3M1 IRX5 RRM2B MYLK2 PLA2G4B SYNGR2 HROB MAP4K2 MDH1B TTC14 EHD1 SEMA3B ANO8 PPIEL KRCC1
C1orf198 PRKACA N4BP2L2 ITGAV NPEPL1 NGFR EIF4A2 PET100 L1CAM FAM241B FTCD ANXA2 ZNF608 TNS2 ZSWIM8-AS1 CDK18 MSANTD4 VPS13B RPE RHBDF2 LOC100131564 HAT1 WAC-AS1 SLC39A1 GNG13
PCYT1A CCDC47 NFE2L1 JMJD7-PLA2G4B PRXL2A IL1RAP KIFBP BARD1 RHBDD2 KIAA1217 PAQR6 ANKRD24 USP54 NEDD8 SUSD2 SIRT7 WDFY3 SCAF11 TM2D1 IER3IP1 HOMER2 CALCOCO1 RNF170 ACTL6A NUMA1
SRP68 KAT6B PTOV1-AS1 MIRLET7D ZNF83 LIME1 NFE2L2 SSPOP HOOK2 IGFBP2 GRIK5 ABI2 FAM120AOS EAPP SH2B1 NSD2 SCNN1D GARIN1A CCDC183 PLCD3 ABHD4 CHD9 CCS FRMD8 KIFC2
HSF4 PIGC EVPL MAMSTR KIRREL1 LTB4R TOP6BL ZFAND2B EPHX1 ZNF510 SPC24 RSRP1 CELF5 FIBP FCHSD1 MYL6 RNF207 DNA2 AAMDC NEAT1 PLEKHG1 SLC8B1 LOC100507258 PHF2 STAM
NPEPPS PPM1N ZNF789 TMEM38A GALM DENND11 NAA35 GAA ZNF271P CLCF1 RNF4 UGGT2 FAM120A POLR2J2 CYP20A1 MAL2 MIR23AHG NFIA LOC100130157 PDE4C SLC66A3 ATP11B OLFML2A BOD1L1 NOTCH2
ZNF397 ARMCX3 CDK1 LNPEP CWF19L2 YPEL2 SOD1 MEIG1 AP1M2 PEX11B IFITM10 PHF20L1 BAZ2B YEATS2 DGKE PARD6B TNFSF13 FN3KRP CEP131 GOLGA2P5 ICAM5 VPS26A GOLGA2 SELENOF MCAM
LAPTM4B VCF1 MIR17HG SOX9 ZNF639 YTHDC1 C6orf132 LEKR1 TSPAN15 DYNC1LI2 USP32 TMEM222 TRIM37 TMEM65 NET1 UVSSA SMCO4 YOD1 FAAP100 ROCK1 ANO9 TYW5 PCNX3 ZNF772 RPL23AP64
B3GALNT2 SGPL1 HID1 KHDC4 IGFBP3 LIF CNPPD1 SPATA20 MINDY3 CYB561 FKBP15 TUBA8 S100A4 SSH3 SMAD6 DLG5 FYTTD1 PPA1 DENND1A KANSL2 KIF1B LRIG3 PNN GRB2 CD82
PIGX SCAND2P SLC41A2 RCHY1 DERL1 KIF5A LAPTM4A ZNF714 C2orf68 NDUFB5 TRIP6 TCIRG1 XRRA1 BCL9L SGCE SYBU ABHD11 SH3BP5L RCE1 SELENOP SEPTIN9 SEC31A ALG11 CWC15 TMEM126B
ZHX2 ESPN TRIM45 FAM86HP OBSL1 HGS TNS1 ANKRD49 COL18A1 TESMIN BCL2L11 PCP2 MYH14 VMAC BCAS3 DRC1 GGPS1 SLC2A4RG PODNL1 EMC10 CCDC90B CTIF ZNF154 ATF2 DCAF17
ZNF652 ERV3-1 PYGM ATAD2 CORO2A

Low expression (516):
LDHC, SCAF8, PTRHD1, LDHA, ACLY, PI4KAP1, SEC23IP, RPS15, BORCS5, SRPK1, SNORA7A, HACL1, VPS33A, MAD2L1BP, VARS1, RAD51D, PRH1-PRR4, UTP6, IPO7, BYSL, MRM3, GPANK1, RPS18, CDKN1B, RPS3A,
CDK5R1, TFIP11, MTRFR, CUTC, TTLL12, EIF3F, SNORD4A, ADSL, SNORD139, RPL19, TKT, ZNF451, CDC5L, HSP90AB3P, SNORD68, GRIP2, NAF1, RPL23, SNORD83B, METTL25, LIG3, NLE1, CYB561D2, RPL3, SRRD,
MPHOSPH9, RPS12, DHX37, RTN4IP1, SNORA68, RPL7L1, DTNBP1, EEF1A1, NUP98, RPL27, SKIDA1, MLX, LOC100652894, RPS10-NUDT3, ACSBG1, NOC4L, ZFP1, LCOR, POLR1C, KARS1, LSM2, PHC1, MRPS18B, SHBG, INTS15,
THAP7-AS1, WRNIP1, SLC60A2, MRPL45, CSNK2B, NOL6, ARG2, VCP, PPIL1, RPL23A, SHQ1, TSGA13, ATE1, DAXX, MIR4723, NUDT4B, RPS10, MRPL39, SNORA67, ADPRM, PHB2, RPL27A, MRPL14, SPAG5-AS1, SLC6A6,
ZNF84, WDR46, LOC100508408, ZNF318, STOML2, MAGOHB, RPP40, FBXO31, ABCF1, CCT8, C6orf120, RPL13, RPS13, PER1, DPH3, PCGF6, EPOP, HBS1L, TVP23A, RPL17, EIF3L, AMD1, TRMT5, RPS4X, NUDT4,
GABPA, TIMM13, EIF3D, ZBTB9, SNORA23, RLIG1, XYLB, ARMH3, PDCD11, MRPS10, EXOC2, LOC100288778, POLR1H, GLYCTK, TXN2, SNORA3A, USP10, NDUFAF4, SF3B5, ING1, METTL15, COX15, EIF3A, TRIM27, TUBE1,
EIF4A1, CCDC59, SBNO1, TUBG1, DNAJC7, MRPL43, ALAS1, DRG1, LRRC37A2, PSME3, RRP9, GAPDH, RPS6, AKIRIN2, KAT2A, POLDIP2, PACC1, EMG1, SNORD58B, SLC7A5, MRM1, TEFM, TWNK, SBF2-AS1, SFR1,
BAG6, SHLD2, FKBPL, RRP12, OXNAD1, VMA12, DNMBP-AS1, RAB10, SNRPC, SRF, RPS7, CNNM2, ZNF286A, SULT1A3, SLC15A4, SOX7, HDHD5, ITFG2, LOC100129361, RPLP2, TPI1, PEX7, BUB3, ZC3H10, JARID2,
SCARNA10, HCG25, EPM2A, ZNF143, APTX, RPL10A, TZMP1, GTF2H1, EWSR1, CNTD1, SNRNP35, EIF2B1, ANKRD37, RPF2, CYB5R4, CHCHD4, RRP8, HIRA, GCAT, CTR9, KIF9, PSMC3IP, RPP25L, TRIM39, RPL18A,
PPP2R5D, CWC25, CFDP1, PRMT3, LTV1, SDF2L1, PABPC3, CCDC77, GRK5, UBE2G1, QARS, PGAM1, NELFE, ARIH2OS, RPUSD3, PFDN6, TOP3A, RPL26, AP2A2, PEX12, DENND10, EXOSC1, RNF8, NSMCE4A, PIGH,
PEX5, EEF1AKMT2, RWDD4, STRAP, PUS1, UBE3D, ELP6, EIF2S1, UFD1, PDXP, ZBTB12, CSKMT, PTP4A1, TAF10, MIR4641, SCLT1, SENP3-EIF4A1, ZBTB2, DNMBP, VTI1B, RPL14, TSEN2, MIR4647, ZSCAN5A, MRPL23,
SF3B6, CEP57L1, SNORD52, E2F3, PES1, BORCS6, ZUP1, MTRF1L, DENR, SNORA33, TIMM9, DDX55, TRIM39-RPP21, MIR1909, PSMG4, DGCR11, RAN, PPID, SLC25A26, MORC2-AS1, SERGEF, ZDHHC14, NAGLU, MRPL17, BTRC,
LOC100293704, RPL32, C6orf136, MON1A, TPST2, AARSD1, FOXO3B, UBAP2, EP400P1, HPF1, PRR3, SNORD96A, GATB, PLGRKT, PHF23, IFT20, COQ3, MCAT, POLRMT, WDR25, RUNDC1, ENTPD1-AS1, ADIPOR2, WWOX, PDSS2,
POLL, LARS2, DENND10P1, NUS1, PRIM2, HSCB, ATP1B3, RPL28, NFYA, NUDT3, RTCB, MINPP1, WDCP, GLUD1, RPL23AP7, NBR2, WBP11P1, RPL7, PTDSS2, MCUR1, VPS53, RIOK1, PPP2R5E, LOC100506321, SMARCB1,
WDR89, ACACA, B9D2, PA2G4P4, SLC39A9, EIF1, TCP1, PDE12, SCD, TANGO6, WAPL, TSR1, RNGTT, UFSP2, THAP4, SLC35G1, DHX33, GID4, THAP7, FBXL14, SYNRG, NAA30, SAAL1, GPAM, BLOC1S5-TXNDC5,
SLC18A2, C16orf95, MTMR14, RPL9, DESI1, LOC440028, TBCC, KLHL10, RPS5, XPO5, HSDL1, NR6A1, ZSCAN5B, SMIM13, TXNDC5, PDZD8, BTD, PKD1L3, FANCE, KTN1-AS1, LOC283922, KLHL18, DHODH, MIR3605, TP53RK,
LOC100134091, CTU2, MAK, MTO1, ERH, SLC25A28, GMNN, MRPL2, ZCCHC8, CASC3, ALKBH5, AATF, RPAIN, RPL13AP5, MIR3654, FAM24B-CUZD1, MPHOSPH6, SUFU, CA5B, WEE1, DYM, RPL23P8, C1QBP, CENPO, LRRC37BP1,
ATRIP, MIEN1, NOC3L, TRIM52-AS1, NOL7, EXOC5, ZKSCAN3, TTC3P1, SNORD36A, HCG18, RWDD1, GOT1, RPS6KA5, TBC1D7, BACC1, CNPY3, BLTP2, C6orf47, BCCIP, ERN2, AFG1L, PANK1, CMC4, GTPBP6, SCO2,
DTNB, RPP21, SNORA71A, KIF18A, ARMC2, RPS26, CHAMP1, CIDECP1, TBPL1, MAP1LC3B2, CABP7, NFKBIL1, DYNC1LI1, TAF5, CHUK, MEA1, TMEM256, DDX52, FRG1, SMPD2, ZNG1A, PSMD3, GTPBP2, SLC12A5, MTHFSD,
FDXACB1, TOMM20L, SLC27A4, NUP88, PSMD7, EP400, FRA10AC1, RRP36, QTMAN, PGAM5, IKZF5, TAMM41, USP16, STX8, MUC3B, RPL17-C18orf32, PDE4D, TMEM242, ZNHIT3, LRRC28, SPATA33, ADAT2, NCKIPSD, GLRX3, SUPT3H,
PTGDR2, TMEM97, MRPS18A, COX10, RXRB, TMED2, GEMIN4, PDIA5, TNKS2, RPL4, ADAT3, EIF3C, ABT1, PTENP1, ENTPD1, BMP6
